Organism: Dictyostelium discoideum
Source: Gene Ontology annotations
Aspect: biological process
Evidence codes: IMP mutant phenotype

Genes annotated directly (2):
- grlL (G-protein-coupled receptor family 3 protein 11): involved in, IMP PMID:28076662
- vps13F (vacuolar protein sorting-associated protein 13 family protein): acts upstream of or within, IMP PMID:28076662

GO term: detection of bacterium
The series of events in which a stimulus from a bacterium is received and converted into a molecular signal.
Identifier: GO:0016045
Synonyms: detection of bacteria
Parent terms: is a response to bacterium; is a detection of other organism
